Organism: Homo sapiens
Source: MSigDB 2026.2.Hs, GO biological process

Members (45):
- AREG (amphiregulin)
- CASK (calcium/calmodulin dependent serine protein kinase)
- CDH13 (cadherin 13)
- CDH3 (cadherin 3)
- CFAP100 (cilia and flagella associated protein 100)
- EPPK1 (epiplakin 1)
- EREG (epiregulin)
- EXTL3 (exostosin like glycosyltransferase 3)
- FERMT1 (FERM domain containing kindlin 1)
- FGF10 (fibroblast growth factor 10)
- FGF7 (fibroblast growth factor 7)
- FGFR2 (fibroblast growth factor receptor 2)
- GPR15LG (G protein-coupled receptor 15 ligand)
- HAS2 (hyaluronan synthase 2)
- IL17A (interleukin 17A)
- IL17RA (interleukin 17 receptor A)
- IL17RB (interleukin 17 receptor B)
- IL25 (interleukin 25)
- KLF9 (KLF transcription factor 9)
- KLK8 (kallikrein related peptidase 8)
- KRT2 (keratin 2)
- LRG1 (leucine rich alpha-2-glycoprotein 1)
- MDK (midkine)
- MED1 (mediator complex subunit 1)
- MIR125B1 (microRNA 125b-1)
- MIR21 (microRNA 21)
- NFKBIZ (NFKB inhibitor zeta)
- NOTCH2 (notch receptor 2)
- OVOL2 (ovo like zinc finger 2)
- OVOL3 (ovo like zinc finger 3)
- PRKD1 (protein kinase D1)
- PTPRK (protein tyrosine phosphatase receptor type K)
- REG3A (regenerating family member 3 alpha)
- REG3G (regenerating family member 3 gamma)
- SDR16C5 (short chain dehydrogenase/reductase family 16C member 5)
- SNAI2 (snail family transcriptional repressor 2)
- SRSF6 (serine and arginine rich splicing factor 6)
- STXBP4 (syntaxin binding protein 4)
- TGM1 (transglutaminase 1)
- TRAF3IP2 (TRAF3 interacting protein 2)
- VDR (vitamin D receptor)
- WNT16 (Wnt family member 16)
- YAP1 (Yes1 associated transcriptional regulator)
- ZFP36 (ZFP36 zinc finger CCCH-type)
- ZFP36L1 (ZFP36 like 1 zinc finger CCCH-type)

Gene set: GOBP_KERATINOCYTE_PROLIFERATION
keratinocyte proliferation
Exact source: GO:0043616
